Organism: Homo sapiens
Source: Enrichr library IDG Drug Targets 2022
Set type: protein targets of a drug or compound
Resource: https://drugcentral.org/

Genes (9):
RIPK2, BRAF, TGFBR1, ARAF, RIPK1, DSTYK, RIPK3, RAF1, KRAS

Gene set: Dabrafenib
